# proteoglycan sulfotransferase activity

Organism: Mus musculus
Source: Gene Ontology annotations
Aspect: molecular function
Evidence codes: IEA electronic annotation; IMP mutant phenotype; ISO sequence orthology

Catalysis of the reaction: 3'-phosphoadenosine 5'-phosphosulfate + proteoglycan = adenosine 3',5'-bisphosphate + proteoglycan sulfate. A proteoglycan is a glycoprotein whose carbohydrate units are glycosaminoglycans.

Genes annotated directly (1):
- Chst3 (carbohydrate sulfotransferase 3): enables, IMP (occurs in lung) PMID:11696535; IMP (occurs in spleen) PMID:11696535; IMP (occurs in Peyer's patch) PMID:11696535; IMP (occurs in lymph node) PMID:11696535; 2 more

Further genes annotated to more specific terms (25):
- Ndst2 (N-deacetylase/N-sulfotransferase (heparan glucosaminyl) 2)
- Chst9 (carbohydrate sulfotransferase 9)
- Hs3st4 (heparan sulfate (glucosamine) 3-O-sulfotransferase 4)
- Chst7 (carbohydrate sulfotransferase 7)
- Hs3st5 (heparan sulfate (glucosamine) 3-O-sulfotransferase 5)
- Chst8 (carbohydrate sulfotransferase 8)
- Hs3st3b1 (heparan sulfate (glucosamine) 3-O-sulfotransferase 3B1)
- Hs6st1 (heparan sulfate 6-O-sulfotransferase 1)
- Chst13 (carbohydrate sulfotransferase 13)
- Ndst1 (N-deacetylase/N-sulfotransferase (heparan glucosaminyl) 1)
- Hs3st3a1 (heparan sulfate (glucosamine) 3-O-sulfotransferase 3A1)
- Hs3st6 (heparan sulfate (glucosamine) 3-O-sulfotransferase 6)
- Ndst3 (N-deacetylase/N-sulfotransferase (heparan glucosaminyl) 3)
- Hs6st3 (heparan sulfate 6-O-sulfotransferase 3)
- Hs3st1 (heparan sulfate (glucosamine) 3-O-sulfotransferase 1)
- Chst1 (carbohydrate sulfotransferase 1)
- Hs3st2 (heparan sulfate (glucosamine) 3-O-sulfotransferase 2)
- Chst11 (carbohydrate sulfotransferase 11)
- Chst5 (carbohydrate sulfotransferase 5)
- Ust (uronyl-2-sulfotransferase)
- Hs6st2 (heparan sulfate 6-O-sulfotransferase 2)
- Chst14 (carbohydrate sulfotransferase 14)
- Chst12 (carbohydrate sulfotransferase 12)
- Hs2st1 (heparan sulfate 2-O-sulfotransferase 1)
- Ndst4 (N-deacetylase/N-sulfotransferase (heparin glucosaminyl) 4)

Identifier: GO:0050698
Synonyms: proteoglycan sulphotransferase activity
Parent terms: is a sulfotransferase activity
Child terms with annotated genes: chondroitin sulfotransferase activity (6); heparan sulfate sulfotransferase activity (15); keratan sulfotransferase activity (3); dermatan sulfotransferase activity (6)
